Organism: Sus scrofa
Source: Gene Ontology annotations
Aspect: molecular function
Evidence codes: IEA electronic annotation

Genes annotated directly (2):
- KCNJ5 (potassium inwardly rectifying channel subfamily J member 5): enables, IEA
- KCNQ1 (potassium voltage-gated channel subfamily Q member 1): enables, IEA

GO term: voltage-gated potassium channel activity involved in atrial cardiac muscle cell action potential repolarization
Enables the transmembrane transfer of a potassium ion by a voltage-gated channel through the plasma membrane of an atrial cardiomyocyte contributing to the repolarization phase of an action potential. A voltage-gated channel is a channel whose open state is dependent on the voltage across the membrane in which it is embedded.
Identifier: GO:0086089
Synonyms: voltage-gated potassium channel activity involved in atrial cardiomyocyte action potential repolarization
Parent terms: is a voltage-gated potassium channel activity involved in cardiac muscle cell action potential repolarization
